# GFI1B (growth factor independent 1B transcriptional repressor) (part 1 of 2)

Organism: Homo sapiens
Source: GTRD 20.06
Method: at least one ChIP-seq meta-cluster of the factor in the promoter, -1000 to +100 bp from the transcription start site

Bound genes (4623):
A1BG A1BG-AS1 AAAS AARSD1 AASDH AATF ABCA17P ABCA3 ABCA7 ABCB10 ABCB9 ABCC10 ABCD3 ABCE1 ABCF3 ABHD10 ABHD18 ABHD5 ABI1 ABI2 ABT1 AC000035.1 AC003991.1 AC004771.4 AC004803.1
AC004895.1 AC005332.1 AC005786.2 AC006116.9 AC006483.2 AC006504.7 AC007250.1 AC007663.3 AC007881.3 AC008443.3 AC008443.4 AC008507.2 AC008764.6 AC008875.1 AC008897.2 AC009126.1 AC009133.4 AC009163.7 AC009269.5 AC009309.1 AC010271.2 AC010319.3 AC010327.5 AC010336.1 AC010504.1
AC010883.1 AC011466.1 AC011498.1 AC011726.3 AC011815.1 AC012313.7 AC012322.1 AC013394.1 AC016257.1 AC017083.1 AC018761.1 AC019254.1 AC020765.2 AC020922.4 AC022146.2 AC022182.1 AC023389.1 AC026471.1 AC026471.5 AC064836.3 AC067750.1 AC067930.1 AC068580.1 AC069185.1 AC069209.1
AC069213.1 AC069280.1 AC073957.1 AC074032.1 AC078846.1 AC079949.1 AC079949.2 AC083880.1 AC084036.1 AC084082.1 AC087521.3 AC090220.1 AC090559.2 AC090844.2 AC090912.1 AC091965.1 AC092117.1 AC092171.4 AC092720.1 AC092944.1 AC093503.1 AC093916.1 AC096745.2 AC096920.1 AC098850.2
AC099518.6 AC100830.2 AC104123.1 AC104187.1 AC104316.2 AC104662.2 AC104695.4 AC106739.1 AC108142.1 AC110769.2 AC112220.2 AC113398.2 AC114956.1 AC117394.2 AC123595.2 AC124067.1 AC124067.4 AC124283.1 AC127002.2 AC132872.1 AC134043.2 AC134772.1 AC135050.5 AC136475.5 AC136475.7
AC137590.2 AC139530.1 AC142472.1 AC145285.6 AC211476.2 AC233280.1 AC233992.3 AC243585.2 ACAD10 ACAD9 ACAP3 ACAT2 ACD ACKR2 ACLY ACOT13 ACOX3 ACP1 ACP3 ACSM1 ACSM3 ACTB ACTG1 ACTL6A ACTMAP
ACTN4 ACTR10 ACTR1B ACTR3 ACTR8 ACVR1 ACVR2A ACYP1 AD000671.3 ADA ADAM10 ADAM23 ADAMTS3 ADAMTS6 ADCK5 ADCY4 ADCY7 ADD1 ADGRE3 ADGRF3 ADGRL1 ADIPOR2 ADNP ADPGK AF064860.1
AF111167.1 AF213884.3 AFF4 AFF4-DT AFG2B AFG3L1P AFTPH AGFG2 AGO1 AGPAT1 AGPAT5 AGTPBP1 AHI1 AHI1-DT AIDA AIFM1 AIM2 AIMP2 AIRIM AJ003147.1 AKAP1 AKAP1-DT AKAP10 AKAP13 AKAP17A
AKAP19 AKAP8 AKAP8L AKIP1 AKR7A2 AKT1S1 AKT2 AL020996.1 AL020997.2 AL021878.2 AL031432.3 AL080276.2 AL133372.2 AL136115.1 AL136141.1 AL138831.1 AL138831.2 AL139099.4 AL139412.1 AL139424.1 AL157813.1 AL158835.2 AL161757.5 AL161937.1 AL162464.1
AL353708.3 AL353801.3 AL355075.4 AL358072.1 AL359636.1 AL359710.1 AL359711.2 AL359881.2 AL360012.1 AL390860.1 AL451085.1 AL512604.3 AL512625.2 AL513324.1 AL590714.1 AL592431.1 AL645941.1 AL645941.3 ALAD ALAS1 ALDH16A1 ALDH3B1 ALDH7A1 ALDOA ALG1
ALG10 ALG13 ALG14 ALG1L2 ALG5 ALG6 ALG8 ALKBH3-AS1 ALKBH4 ALKBH5 ALOXE3 ALS2 ALYREF AMACR AMN1 AMN1-AS1 AMOTL1 AMZ2 AMZ2P1 ANAPC1 ANAPC10 ANAPC11 ANAPC15 ANAPC2 ANAPC7
ANG ANGEL1 ANGEL2 ANGPTL6 ANK1 ANK2 ANKRD12 ANKRD13D ANKRD17 ANKRD17-DT ANKRD24 ANKRD26 ANKRD31 ANKRD37 ANKRD49 ANKRD54 ANKRD55 ANLN ANO10 ANP32A ANTKMT ANXA1 ANXA2 ANXA7 AOPEP
AP000350.5 AP000757.2 AP000894.4 AP001005.3 AP001062.2 AP001267.1 AP001437.1 AP003498.1 AP003501.1 AP005137.2 AP005329.3 AP1G2 AP1M1 AP1S1 AP2A1 AP2A2 AP2B1 AP2M1 AP3B1 AP3B2 AP5S1 APBA3 APBB2 APBB3 APC
APMAP APOLD1 APPL2 APTX AQP11 AQP4-AS1 AQP8 ARAP1 ARF1 ARF4 ARF6 ARFGAP2 ARFGAP3 ARFIP1 ARHGAP11A ARHGAP11B-DT ARHGAP12 ARHGAP15 ARHGAP18 ARHGAP24 ARHGAP29 ARHGDIA ARHGEF1 ARHGEF10 ARHGEF11
ARHGEF18 ARHGEF3 ARHGEF37 ARHGEF39 ARHGEF7 ARID1A ARID4A ARID4B ARL16 ARL3 ARL4A ARL5A ARL6IP1 ARL8B ARMC1 ARMC2 ARMC5 ARMC6 ARMC7 ARMC8 ARMH3 ARMH4 ARPC1A ARPC2 ARPC5
ARPC5L ARRDC1-AS1 ARRDC3 ARRDC4 ARSG ARSK ARV1 ARVCF ASB5 ASB7 ASB8 ASCC1 ASH1L ASL ASNSD1 ASPHD1 ASRGL1 ASTN2 ASXL2 ATAD1 ATAD2 ATAD3A ATAD3B ATF5 ATF6B
ATG16L2 ATG2A ATG3 ATG5 ATG7 ATL2 ATM ATP11A ATP13A4 ATP2C1 ATP5F1C ATP5F1E ATP5MC1 ATP5MC2 ATP5MC3 ATP5ME ATP5MG ATP5MJ ATP5PD ATP5PO ATP6V0B ATP6V0D1 ATP6V0D1-DT ATP6V0E2 ATP6V0E2-AS1
ATP6V1A ATP6V1B2 ATP6V1C1 ATP6V1D ATP6V1F ATP6V1G1 ATPAF2 ATPSCKMT ATR ATXN1L ATXN2L ATXN7L3B AUH AURKA AURKAIP1 AXIN2 AZGP1P1 B3GALNT2 B3GALT6 B4GALT5 B4GAT1 B4GAT1-DT B9D1 BABAM2 BACH2
BAG1 BAHCC1 BANP BAP1 BAX BAZ2A BBOF1 BBS2 BBS7 BBS7-DT BBX BCAR1 BCAS2 BCCIP BCDIN3D BCKDHA BCKDHB BCL2 BCL2L1 BCL2L12 BCL6 BCL7B BFAR BHLHA15 BHLHE40
BIRC2 BIRC6 BLOC1S2 BLOC1S3 BLOC1S4 BLOC1S5 BLOC1S5-TXNDC5 BLTP1 BLTP2 BMF BMPR1A BMPR2 BNIP3 BNIP3L BOD1L1 BOP1 BORCS8 BPGM BPHL BPNT1 BRAF BRAP BRCA1 BRD10 BRD2
BRI3 BRI3BP BRK1 BRME1 BRMS1 BROX BRSK1 BRWD1 BSG BSN BSN-DT BST2 BTBD3 BTBD7 BTBD8 BTD BTF3 BTNL12P BUB1 BUD23 C10orf88 C10orf88B C11orf65 C11orf68 C11orf71
C11orf91 C12orf76 C15orf40 C15orf61 C18orf54 C19orf33 C19orf47 C1D C1orf35 C1orf50 C1orf74 C1QBP C21orf58 C22orf23 C22orf39 C2CD3 C2orf15 C2orf42 C2orf76 C2orf92 C4orf46 C5orf34 C6orf136 C6orf52 C6orf62
C8G C9orf78 CA11 CAB39 CABIN1 CABLES2 CABYR CACUL1 CALCOCO2 CALCRL CALM3 CALR CAMKMT CAMSAP1 CAMSAP2 CANT1 CANX CAPN10 CAPN7 CAPNS1 CAPS2 CAPZA2 CARD8 CARF CARNMT1
CARS2 CASC3 CASK CASKIN2 CASP2 CASP7 CAST CASTOR2 CASTOR3P CASZ1 CATSPERD CBFB CBLL1 CBLL1-AS1 CBX1 CBX3 CBX5 CBX6 CBX7 CC2D1A CC2D1B CC2D2B CCAR1 CCBE1 CCDC102B
CCDC106 CCDC107 CCDC12 CCDC124 CCDC125 CCDC127 CCDC146 CCDC159 CCDC167 CCDC171 CCDC174 CCDC191 CCDC33-AS1 CCDC59 CCDC61 CCDC86 CCDC87 CCDC92 CCDC93 CCDC97 CCHCR1 CCNA2 CCNB1 CCNC CCNF
CCNG2 CCNI CCNL2 CCNQ CCNT1 CCNT2 CCNYL1 CCR5AS CCRL2 CCS CCSER2 CCT3 CCT5 CCT6A CCT6B CCT7 CCT8 CD164 CD320 CD47 CD59 CDADC1 CDAN1 CDC123 CDC14A
CDC20 CDC20-DT CDC25A CDC25C CDC34 CDC42BPB CDC42EP4 CDC45 CDC50A CDC6 CDC7 CDCA2 CDCA3 CDCA5 CDCA7 CDH16 CDHR2 CDIPT CDIPTOSP CDK10 CDK11A CDK11B CDK16 CDK19 CDK20
CDK4 CDKAL1 CDKL1 CDKN2C CDKN2D CDNF CDPF1 CDS2 CDT1 CDV3 CDYL CDYL-AS1 CEBPA CEBPA-DT CEBPZOS CENPA CENPBD1P CENPC CENPF CENPI CENPK CENPN CENPO CENPQ CENPS
CENPS-CORT CENPT CENPU CEP104 CEP120 CEP170 CEP19 CEP192 CEP20 CEP250 CEP57L1 CEP89 CEP95 CFAP119 CFAP161 CFAP184 CFAP206 CFAP210 CFAP276 CFAP36 CFAP410 CFAP418 CFAP99 CFDP1 CFL1P1
CFLAR CGB2 CGGBP1 CHAC2 CHCHD4 CHD1 CHD2 CHD3 CHD8 CHEK2 CHERP CHKB CHKB-CPT1B CHKB-DT CHLSN CHM CHMP1A CHMP1B CHMP2A CHMP2B CHMP3 CHMP4B CHMP5 CHMP7 CHORDC1
CHST11 CHTF18 CHTOP CIAO3 CIDECP1 CIMAP1B CIMAP3 CIMIP4 CIMIP6 CIP2A CIPC CISD1 CISH CITED2 CKLF CKLF-CMTM1 CKS1B CKS2 CLASP1 CLCN5 CLCN6 CLCN7 CLDN14-AS1 CLEC2B CLEC4A
CLIC1 CLIC4 CLIP1 CLN3 CLN5 CLN8 CLN8-AS1 CLOCK CLP1 CLPB CLPTM1L CLPX CLTA CMC1 CMC2 CMKLR2 CMTR1 CMTR2 CNBD2 CNIH1 CNNM2 CNNM3 CNOT1 CNOT11 CNOT4
CNOT9 CNP CNPPD1 CNPY4 CNST CNTRL CNTROB COG6 COL13A1 COL27A1 COL6A4P1 COLEC11 COMMD3 COMMD3-BMI1 COMMD6 COMMD8 COMMD9 COP1 COPB2 COPB2-DT COPE COPG1 COPRS COPS7A COPS8
COPS8-DT COPZ1 COQ10B COQ7 COQ7-DT COQ8A CORO1C CORO7 COTL1 COX10 COX14 COX15 COX16 COX17 COX18 COX4I1 COX5B COX6A1 COX6C COX7A2L COX8A COXFA4 CPB2-AS1 CPLANE2 CPNE1
CPSF1 CPSF3 CPTP CPVL CRACD CRACDL CREBL2 CREBRF CRELD1 CREM CRIPT CRK CRKL CRLS1 CROCCP2 CRPPA-AS1 CRTC1 CRY1 CRY2 CRYZL1 CSDE1 CSE1L CSE1L-DT CSF3R CSK
CSNK1A1 CSNK1E CSNK1G2 CSNK2B CSTF1 CT70 CTBP1 CTBP1-DT CTDNEP1 CTDSP2 CTNNA2 CTNNB1 CTPS1 CTSD CTSF CTSS CTTNBP2 CTU1 CTU2 CUTC CWC15 CWC25 CWF19L2 CXorf38 CYB561
CYB561A3 CYB5B CYB5D1 CYB5R4 CYBC1 CYCS CYLD CYP4V2 CYP4X1 CYRIB CYSRT1 CYSTM1 CYTH1 CYTH2 DACT3 DACT3-AS1 DAD1 DAGLB DAP DAP3 DAPK1 DAPK3 DARS1-AS1 DAZAP1 DBI
DBIL5P DBP DCAF1 DCAF12 DCAF6 DCAF8 DCP2 DCPH1 DCTN4 DCTN5 DCTN6-DT DCUN1D2 DCUN1D4 DDIT3 DDX10 DDX11 DDX11-AS1 DDX11L2 DDX17 DDX18 DDX19A DDX19A-DT DDX19B DDX25 DDX27
DDX39B DDX39B-AS1 DDX41 DDX47 DDX49 DDX51 DDX56 DDX59 DECR2 DEDD2 DENND2B DENND3 DENND3-AS1 DENND5A DENND5B-AS1 DENND6A DENND6A-DT DESI1 DFFB DGCR6L DGCR8 DGKQ DGLUCY DHCR7 DHCR7-DT
DHDDS DHODH DHRS1 DHRS7B DHX15 DHX34 DHX9 DIDO1 DIP2A DIPK2A DISP2 DKC1 DLD DLEU2 DLG2 DLGAP1-AS6 DLGAP4 DLL1 DLST DLX1 DMGDH DMTF1 DMTF1-AS1 DMWD DMXL2
DNA2 DNAAF1 DNAAF3-AS1 DNAH2 DNAI4 DNAJA3 DNAJB1 DNAJB11 DNAJB12 DNAJB5 DNAJB5-DT DNAJB6 DNAJB9 DNAJC10 DNAJC11 DNAJC13 DNAJC17 DNAJC25 DNAJC25-GNG10 DNAJC30 DNAJC5 DNAJC9-AS1 DNAL1 DNASE1 DNHD1
DNM1 DNM3 DNPEP DNTTIP1 DOHH DONSON DORIP1 DPF2 DPH3 DPH5 DPH5-DT DPH6 DPH6-DT DPP10 DPP10-AS1 DPP8 DPP9 DPY30 DPYSL2 DR1 DRAP1 DRC10 DRC3 DSCAM-IT1 DSCAML1
DSEL-AS1 DSN1 DST DTD2 DTL DTNBP1 DTYMK DUBR DUS2 DUS3L DUSP1 DUSP11 DUSP14 DUSP18 DUSP19 DUSP22 DVL1 DYNC1H1 DYNC1LI1 DYNC2I1 DYNLL1 DYNLRB1 DYNLRB2 DYNLT1 DYNLT2B
DYRK1A DYRK1B DZANK1 DZIP3 E2F3 E2F6 EARS2 EBLN3P ECT2 EDDM13 EDEM1 EDEM2 EDN1 EDRF1 EDRF1-DT EEF1A1 EEF1A1P23 EEF1AKMT1 EEF1D EEF1G EEF2 EEIG2 EFCAB11 EFCAB13 EFCAB14
EFCAB5 EFCAB6-DT EGLN2 EHD1 EHD2 EHMT1 EID1 EID2B EIF1 EIF2A EIF2AK1 EIF2AK3 EIF2AK3-DT EIF2B1 EIF2B4 EIF2D EIF2S1 EIF2S2 EIF2S3 EIF3A EIF3B EIF3E EIF3F EIF3H EIF3K
EIF3L EIF4A1 EIF4B EIF4E EIF4E2 EIF4G3 EIF4H EIF5A EIF5B EIPR1 ELAPOR1 ELAVL1 ELL2 ELMOD3 ELOA-AS1 ELOB ELOC ELOF1 ELP2 ELP3 ELP5 ELP6 EMC1-AS1 EMC10 EMC3
EMC4 EMC6 EMC7 EMC8 EMC9 EML2 EML4 EMP1 EMSY EMSY-DT ENC1 ENDOG ENO1 ENSA ENSG00000004866 ENSG00000064489 ENSG00000105793 ENSG00000111780 ENSG00000115239 ENSG00000119812 ENSG00000120709 ENSG00000132204 ENSG00000141979 ENSG00000145979 ENSG00000152926
ENSG00000159247 ENSG00000164053 ENSG00000166272 ENSG00000166848 ENSG00000167807 ENSG00000170919 ENSG00000171570 ENSG00000175170 ENSG00000176124 ENSG00000177822 ENSG00000178636 ENSG00000178882 ENSG00000180385 ENSG00000182912 ENSG00000186301 ENSG00000188002 ENSG00000188223 ENSG00000196951 ENSG00000197912 ENSG00000198106 ENSG00000198948 ENSG00000200084 ENSG00000202360 ENSG00000203441 ENSG00000203546
ENSG00000203709 ENSG00000206828 ENSG00000213160 ENSG00000213888 ENSG00000214106 ENSG00000214145 ENSG00000214439 ENSG00000214826 ENSG00000215146 ENSG00000215447 ENSG00000215464 ENSG00000215790 ENSG00000217746 ENSG00000220748 ENSG00000220804 ENSG00000223473 ENSG00000223478 ENSG00000223635 ENSG00000223734 ENSG00000223745 ENSG00000224043 ENSG00000224157 ENSG00000224311 ENSG00000224505 ENSG00000224616
ENSG00000224897 ENSG00000225138 ENSG00000225742 ENSG00000225760 ENSG00000225938 ENSG00000225975 ENSG00000226098 ENSG00000226200 ENSG00000226445 ENSG00000226580 ENSG00000226819 ENSG00000227014 ENSG00000227706 ENSG00000227773 ENSG00000227775 ENSG00000228043 ENSG00000228044 ENSG00000228236 ENSG00000228327 ENSG00000228330 ENSG00000228506 ENSG00000228624 ENSG00000228782 ENSG00000228801 ENSG00000228974
ENSG00000229291 ENSG00000229388 ENSG00000229766 ENSG00000229782 ENSG00000229949 ENSG00000230021 ENSG00000230138 ENSG00000230185 ENSG00000230658 ENSG00000231304 ENSG00000231441 ENSG00000231770 ENSG00000231840 ENSG00000231881 ENSG00000232065 ENSG00000232504 ENSG00000232624 ENSG00000232912 ENSG00000233246 ENSG00000233396 ENSG00000234521 ENSG00000235945 ENSG00000236021 ENSG00000236269 ENSG00000236514
ENSG00000236519 ENSG00000237054 ENSG00000237945 ENSG00000238058 ENSG00000238290 ENSG00000239969 ENSG00000239995 ENSG00000240790 ENSG00000240875 ENSG00000242073 ENSG00000242759 ENSG00000244346 ENSG00000244382 ENSG00000244627 ENSG00000244879 ENSG00000245750 ENSG00000245958 ENSG00000247735 ENSG00000248538 ENSG00000248652 ENSG00000248925 ENSG00000249209 ENSG00000249406 ENSG00000249572 ENSG00000249590
ENSG00000249673 ENSG00000249741 ENSG00000249898 ENSG00000250159 ENSG00000250222 ENSG00000250496 ENSG00000250600 ENSG00000250644 ENSG00000250666 ENSG00000250938 ENSG00000251614 ENSG00000252211 ENSG00000253258 ENSG00000253552 ENSG00000253695 ENSG00000253720 ENSG00000253852 ENSG00000254027 ENSG00000254131 ENSG00000254635 ENSG00000254678 ENSG00000254762 ENSG00000254929 ENSG00000255073 ENSG00000255104
ENSG00000255139 ENSG00000255145 ENSG00000255292 ENSG00000255568 ENSG00000255663 ENSG00000255790 ENSG00000255966 ENSG00000256028 ENSG00000256100 ENSG00000256206 ENSG00000256646 ENSG00000256825 ENSG00000256861 ENSG00000257135 ENSG00000257155 ENSG00000257252 ENSG00000257582 ENSG00000258017 ENSG00000258325 ENSG00000258633 ENSG00000258653 ENSG00000258704 ENSG00000258998 ENSG00000259053 ENSG00000259066
ENSG00000259130 ENSG00000259164 ENSG00000259251 ENSG00000259285 ENSG00000259595 ENSG00000259755 ENSG00000259843 ENSG00000259867 ENSG00000259943 ENSG00000259953 ENSG00000259984 ENSG00000260018 ENSG00000260081 ENSG00000260093 ENSG00000260101 ENSG00000260281 ENSG00000260285 ENSG00000260342 ENSG00000260404 ENSG00000260430 ENSG00000260537 ENSG00000260565 ENSG00000260608 ENSG00000260729 ENSG00000260774
ENSG00000260778 ENSG00000260806 ENSG00000260992 ENSG00000261029 ENSG00000261067 ENSG00000261071 ENSG00000261349 ENSG00000261420 ENSG00000261459 ENSG00000261553 ENSG00000261832 ENSG00000262660 ENSG00000262728 ENSG00000263293 ENSG00000263307 ENSG00000263884 ENSG00000263917 ENSG00000264538 ENSG00000264772 ENSG00000264920 ENSG00000266202 ENSG00000266296 ENSG00000266929 ENSG00000266969 ENSG00000267001
ENSG00000267002 ENSG00000267059 ENSG00000267120 ENSG00000267140 ENSG00000267173 ENSG00000267174 ENSG00000267265 ENSG00000267282 ENSG00000267314 ENSG00000267321 ENSG00000267340 ENSG00000267477 ENSG00000267552 ENSG00000267597 ENSG00000267647 ENSG00000267740 ENSG00000267751 ENSG00000267852 ENSG00000267858 ENSG00000268061 ENSG00000268230 ENSG00000268364 ENSG00000268790 ENSG00000268889 ENSG00000269026
ENSG00000269038 ENSG00000269110 ENSG00000269388 ENSG00000269476 ENSG00000269514 ENSG00000269533 ENSG00000269580 ENSG00000269921 ENSG00000269961 ENSG00000270177 ENSG00000270419 ENSG00000270578 ENSG00000270673 ENSG00000270711 ENSG00000270775 ENSG00000270798 ENSG00000271002 ENSG00000271538 ENSG00000271741 ENSG00000271853 ENSG00000272081 ENSG00000272146 ENSG00000272162 ENSG00000272205 ENSG00000272523
ENSG00000272525 ENSG00000272556 ENSG00000272645 ENSG00000272647 ENSG00000272663 ENSG00000272677 ENSG00000272693 ENSG00000272741 ENSG00000272772 ENSG00000272853 ENSG00000272888 ENSG00000272896 ENSG00000272969 ENSG00000272994 ENSG00000273015 ENSG00000273184 ENSG00000273217 ENSG00000273249 ENSG00000273257 ENSG00000273432 ENSG00000273596 ENSG00000274086 ENSG00000274259 ENSG00000274322 ENSG00000274760
ENSG00000274874 ENSG00000274922 ENSG00000275121 ENSG00000275613 ENSG00000275646 ENSG00000276089 ENSG00000277108 ENSG00000277460 ENSG00000277602 ENSG00000277922 ENSG00000278077 ENSG00000278200 ENSG00000278863 ENSG00000278982 ENSG00000279048 ENSG00000279114 ENSG00000279140 ENSG00000279227 ENSG00000279289 ENSG00000279407 ENSG00000279430 ENSG00000279579 ENSG00000279584 ENSG00000279631 ENSG00000279753
ENSG00000279759 ENSG00000279840 ENSG00000279901 ENSG00000279988 ENSG00000280157 ENSG00000280161 ENSG00000280221 ENSG00000280247 ENSG00000280277 ENSG00000280367 ENSG00000280417 ENSG00000280440 ENSG00000280571 ENSG00000280890 ENSG00000281501 ENSG00000281676 ENSG00000282278 ENSG00000282682 ENSG00000282827 ENSG00000282885 ENSG00000283117 ENSG00000283189 ENSG00000283196 ENSG00000283208 ENSG00000283580
ENSG00000283620 ENSG00000283635 ENTPD1-AS1 ENTPD5 ENTPD6 EP400P1 EPB41 EPCIP-AS1 EPHA2 EPHA4 EPM2A EPM2A-DT EPM2AIP1 EPRS1 EPS15 EPS15L1 ERBB2 ERC1 ERCC1 ERCC2 ERCC5 ERCC6 ERG28 ERGIC3 ERI1
ERLIN1 ERLIN2 ERMAP ERP29 ERRFI1 ERV3-1 ESCO1 ESCO2 ESF1 ESRRA ESS2 ESYT1 ETFDH ETV5 EWSR1 EXOC7 EXOC8 EXOG EXOSC10 EXOSC2 EXOSC5 EXOSC6 EXOSC7 EXOSC8 EXOSC9
EXPH5 EXTL2 EZH1 EZR-AS1 F8 FAAP24 FABP5P3 FABP5P5 FADD FADS1 FADS2 FADS3 FAF1 FAF2 FAHD1 FALEC FAM107B FAM110B FAM111A FAM117A FAM120B FAM135A FAM162B FAM174A FAM174A-DT
FAM185A FAM216A FAM219B FAM220A FAM222B FAM228B FAM234A FAM24B FAM32A FAM47E FAM66B FAM86C2P FAM86HP FAM87B FANCD2 FANCL FARP1 FARP2 FASTKD4 FAUP4 FBL FBLIM1 FBRS FBXL12 FBXL15
FBXL5 FBXL9P FBXO15 FBXO21 FBXO22 FBXO25 FBXO27 FBXO30 FBXO31 FBXO33 FBXO42 FBXO5 FBXO7 FBXO9 FBXW11 FBXW5 FBXW7 FBXW9 FCER2 FCGR2A FCHO2 FCRLA FDFT1 FDPS FDX2
FDXR FEM1C FERMT1 FERRY3 FGD2 FGF22 FGFR1OP2 FIP1L1 FIS1 FITM2 FIZ1 FKBP1A FKBP2 FKBP8 FKRP FLJ20712 FLJ30679 FLJ38576 FLNB FLNC-AS1 FLVCR1 FLVCR1-DT FLYWCH1 FLYWCH2 FMC1
FMC1-LUC7L2 FMN1 FMR1 FMR1-AS1 FNBP1 FNBP4 FNDC3A FNIP1 FNIP2 FO704657.1 FOSB FOSL1 FOXA3 FOXK1 FOXK2 FOXO3 FOXRED2 FPGT FPGT-TNNI3K FRG1CP FRG1HP FRMD8 FRRS1 FRY FRYL
FSAF1 FSD1L FTX FUNDC2 FUZ FXR2 FYN FZD5 FZR1 G3BP2 GAA GABPB1 GAD1 GADD45G GAK GANC GAPDH GARIN5A GATAD2B GATC GATD1 GATD1-DT GATM GBA1 GBA1LP
GCDH GCHFR GCLC GDF15 GDF5 GDPD1 GEM GEMIN2 GEMIN4 GEMIN6 GEN1 GET1 GFER GFI1B GFOD2 GFPT1 GFRA3 GGA1 GGA2 GGPS1 GHDC GHITM GID4 GID8 GINM1
GINS4 GIT2 GLB1 GLB1L GLCCI1 GLE1 GLI3 GLO1 GLRX GLRX5 GLUL GLYR1 GMCL1 GMEB1 GMNN GMPR GNAI1 GNAL GNB1L GNB2 GNG12-AS1 GNPAT GNPDA1 GNPDA2 GNPTG
GOLGA1 GOLGA2 GOLGA4 GOLGA5 GOLGA7 GOLGA8A GOPC GOT1 GOT1-DT GPAA1 GPALPP1 GPAM GPANK1 GPATCH11 GPATCH4 GPATCH8 GPBP1L1 GPHRB GPI GPN3 GPR108 GPR137 GPR65 GPRIN1 GPSM2
GPSM3 GPX4 GRB2 GRHL1 GRID1-AS2 GRIK1-AS3 GRIPAP1 GRK5 GRPEL2 GSS GSTCD GTF2A1 GTF2A1-AS1 GTF2E2 GTF2F2 GTF2H3 GTF2H5 GTF2IP1 GTF2IP12 GTF2IP4 GTF2IRD1 GTF2IRD1P1 GTF3A GTF3C1 GTPBP1
GTPBP3 GTSE1 GTSE1-DT GUSBP1 GVQW3 GXYLT1 GZF1 H1-2 H2AC11 H2AC12 H2AC15 H2AC25 H2AX H2BC11 H2BC12 H2BC15 H3-3B H3C6 H4C16 H4C2 H4C4 H4C8 HABP4 HACD3 HACL1
HACL2 HAGH HAPSTR1 HASPIN HAUS3 HAUS5 HAUS5-DT HAX1 HBG1 HBP1 HBQ1 HBS1L HDAC1 HDAC2 HDAC4 HDAC4-AS1 HDAC5 HDAC7 HDGFL2 HDLBP HEATR3 HEATR5B HECTD1 HELB HELQ
HEMK1 HEMK2 HERC4 HERPUD1 HES1 HEXA HEXA-AS1 HEXIM1 HEXIM2 HEY1 HGS HHEX HHIP HIBADH HIGD1A HILPDA HILPDA-AS1 HINFP HINT1 HIRA HIVEP3 HLA-DMA HLA-DMB HLA-E HM13
HMGA2 HMGB1 HMGB3P22 HMGCR HMGN1 HMGN4 HMGXB3 HMMR HNRNPA1 HNRNPA2B1 HNRNPC HNRNPD HNRNPH1 HNRNPH3 HNRNPK HNRNPL HNRNPM HNRNPU HNRNPUL1 HNRNPUL2 HNRNPUL2-BSCL2 HOOK2 HOXA-AS3 HOXA7 HOXA9
HOXB3 HOXB6 HP1BP3 HPS4 HSD11B1L HSD17B6 HSD52 HSDL1 HSDL2 HSF1 HSF2 HSP90AA1 HSP90AB1 HSP90B1 HSPA13 HSPA14 HSPA9 HSPB6 HSPD1 HSPE1 HSPE1-MOB4 HSPH1 HTD2 HTR3A HTT-AS
HYAL2 HYLS1 ICA1 ICA1L ICE1 ICMT ICMT-DT ID2 ID3 IDE IDI1 IER3 IFI16 IFIT1B IFITM3 IFNAR1 IFNGR1 IFT122 IFT172 IFT20 IFT46 IFT54 IFT80 IFT81 IFTAP
IGF1R IGF2BP3 IGF2R IGFL2-AS1 IGSF3 IL1R1 IL4I1 IL4R IL5 IL6R ILF2 ILF3 ILF3-DT ILKAP ILRUN ILRUN-AS1 IMMT IMPA2 IMPDH2 INCENP ING1 ING2 ING2-DT ING5 INO80C
INPP4A INPP5K INSIG1 INSIG1-DT INSIG2 INSR INTS10 INTS11 INTS12 INTS13 INTS14 INTS2 INTS3 INTS5 INTS7 IPMK IPO11 IPO9 IPO9-AS1 IQCC IQCE IQCH-AS1 IRAG1-AS1 IRAK4 IRF1
IRF2BP2 IRF2BPL IRF3 IRF6 IRGQ ISCU ISG20 IST1 ITCH ITFG2 ITFG2-AS1 ITGA3 ITGAE ITGAM ITGB1 ITGB1BP1 ITM2C ITSN1 IWS1 IZUMO4 JAGN1 JARID2 JARID2-AS1 JMJD4 JMY
